Organism: Canis lupus familiaris
Source: Gene Ontology annotations
Aspect: molecular function
Evidence codes: IEA electronic annotation

Genes annotated directly (1):
- TYMS (thymidylate synthetase): enables, IEA

Further genes annotated to more specific terms (190):
SETBP1 LOC100684019 TRMT61A METTL4 DOT1L TGS1 JARID2 GNMT METTL14 SETD7 NSUN7 CAMKMT TFB2M MTR SETDB1 ZNF467 MTFMT A0A8I3P325 NSD3 ETFBKMT CMTR2 LOC489397 PRMT3 METTL9 MGMT
ALKBH8 METTL25B TRMT1 NSUN2 MRM1 ATIC TMT1A TRMT10C METTL21EP SHMT1 SHMT2 PRDM8 ASMT PRDM16 LOC608513 GART SETMAR CMTR1 NSD2 SMYD5 TRMT13 THUMPD3 PRMT5 EMG1 A0A8I3NFT6
A0A8I3NED1 PNMT TRMT5 NSUN5 A0A8I3N6Q9 RNMT NDUFAF7 SMYD3 HNMT TSLIG3B FTSJ1 SETD6 RRP8 METTL2A COQ3 GPR153 VCPKMT GATM METTL5 CARNMT1 TRMT1L PRDM6 PRMT9 TRMT10B METTL16
A0A8I3NB76 EEF1AKMT4 METTL17 NOP2 NDUFAF5 METTL23 GAMT BCDIN3D HENMT1 DPH5 TRMT2A TMT1B PCMT1 SETD1A KMT5B SETD2 SMYD2 NSUN6 NTMT1 KMT5C MRM3 DNMT3B METTL21A BUD23 KMT2B
KDM6B THUMPD2 ALG9 METTL18 METTL21C ATPSCKMT MEPCE TP53BP1 METTL3 A0A8I3PNT1 EHMT1 HEMK2 METTL13 PCMTD2 TOMT SETD5 HEMK1 DNMT3A PRMT1 A0A8I3S643 PCIF1 SETDB2 HPD METTL1 TRMT44
PRMT8 EEF1AKMT1 KMT2D FBLL1 DCPH1 SETD4 FTCD TSLIG3A FTSJ3 A0A8I3PGD2 LOC609469 NNMT KMT2A CARM1 TARBP1 PCMTD1 ZCCHC4 MRM2 SUV39H1 PRMT2 PRDM2 EHMT2 COMTD1 NSUN3 EZH2
CSKMT METTL22 SETD1B NTMT2 TRMT10A SUV39H2 LOC100686099 ANTKMT TRMT11 COQ5 TRMT9B TRDMT1 METTL8 FBL LOC478072 FBXO11 DNMT1 PRMT7 TPMT ASH1L SAMTOR CAD METTL15 PEMT TFB1M
EZH1 PRMT6 LCMT1 DIMT1 AMT OTC NSD1 SETD3 COMT EEF1AKMT2 ASMTL TRMT112 BHMT SMYD1 BHMT2

GO term: transferase activity, transferring one-carbon groups
Catalysis of the transfer of a one-carbon group from one compound (donor) to another (acceptor).
Identifier: GO:0016741
Parent terms: is a transferase activity
Child terms with annotated genes: methyltransferase activity (178); amidinotransferase activity (1); hydroxymethyl-, formyl- and related transferase activity (10); carboxyl- or carbamoyltransferase activity (2)
